D-dopachrome decarboxylase activity
Gallus gallus, Gene Ontology annotations

Catalysis of the reaction: D-dopachrome + H+ = 5,6-dihydroxyindole + CO2.

Identifier: GO:0033981
Synonyms: dopachrome decarboxylase activity
Parent terms: is a carboxy-lyase activity
Aspect: molecular function
Evidence codes: IEA electronic annotation; ISS sequence or structural similarity

Genes annotated directly (1):
- DDTL (D-dopachrome tautomerase-like): enables, IEA; ISS
